Gene list: MAP2K6
Organism: Homo sapiens
Source: Harmonizome dataset KEA Substrates of Kinases
Set type: kinase
Association: substrate-kinase associations from low-throughput or high-throughput phosphoproteomics data
Measurement: association by data aggregation
mitogen-activated protein kinase kinase 6. This gene encodes a member of the dual specificity protein kinase family, which functions as a mitogen-activated protein (MAP) kinase kinase. MAP kinases, also known as extracellular signal-regulated kinases (ERKs), act as an integration point for multiple biochemical signals. This protein phosphorylates and activates p38 MAP kinase in response to inflammatory cytokines or environmental stress. As an essential component of p38 MAP kinase mediated signal transduction pathway, this gene is involved in many cellular processes such as stress induced cell cycle arrest, transcription activation and apoptosis. [provided by RefSeq, Jul 2008] (NCBI Entrez Gene Database, 5608)
Link: http://www.ncbi.nlm.nih.gov/gene/5608

Genes (7):
- HSF4 (heat shock transcription factor 4)
- MAP2K6 (mitogen-activated protein kinase kinase 6)
- MAPK12 (mitogen-activated protein kinase 12)
- MAPK13 (mitogen-activated protein kinase 13)
- MAPK14 (mitogen-activated protein kinase 14)
- PAK6 (p21 (RAC1) activated kinase 6)
- STAT4 (signal transducer and activator of transcription 4)
